Organism: Homo sapiens
Source: DSigDB
Evidence: PubChem bioassay activity

Targets (2):
- CYP1A2 (cytochrome P450 family 1 subfamily A member 2)
- ITGA4 (integrin subunit alpha 4)

Compound: CL 218872
